# GPS motif

Organism: Homo sapiens
Source: Enrichr library InterPro Domains 2019
Set type: genes whose proteins contain a domain or belong to a family
Resource: https://www.ebi.ac.uk/interpro/

Genes (36):
- PKD1L3 (polycystin 1 like 3, transient receptor potential channel interacting)
- ADGRD2 (adhesion G protein-coupled receptor D2)
- ADGRG1 (adhesion G protein-coupled receptor G1)
- ADGRV1 (adhesion G protein-coupled receptor V1)
- ADGRB1 (adhesion G protein-coupled receptor B1)
- ADGRE3 (adhesion G protein-coupled receptor E3)
- ADGRL1 (adhesion G protein-coupled receptor L1)
- PKDREJ (polycystin family receptor for egg jelly)
- ADGRF2P (adhesion G protein-coupled receptor F2, pseudogene)
- PKD1L2 (polycystin 1 like 2 (gene/pseudogene))
- ADGRB3 (adhesion G protein-coupled receptor B3)
- ADGRL2 (adhesion G protein-coupled receptor L2)
- CELSR2 (cadherin EGF LAG seven-pass G-type receptor 2)
- ADGRG3 (adhesion G protein-coupled receptor G3)
- ADGRF3 (adhesion G protein-coupled receptor F3)
- CELSR3 (cadherin EGF LAG seven-pass G-type receptor 3)
- ADGRA3 (adhesion G protein-coupled receptor A3)
- ADGRL3 (adhesion G protein-coupled receptor L3)
- ADGRG4 (adhesion G protein-coupled receptor G4)
- ADGRA2 (adhesion G protein-coupled receptor A2)
- ADGRE1 (adhesion G protein-coupled receptor E1)
- ADGRE5 (adhesion G protein-coupled receptor E5)
- ADGRE2 (adhesion G protein-coupled receptor E2)
- ADGRG2 (adhesion G protein-coupled receptor G2)
- ADGRE4P (adhesion G protein-coupled receptor E4, pseudogene)
- ADGRB2 (adhesion G protein-coupled receptor B2)
- ADGRG5 (adhesion G protein-coupled receptor G5)
- PKD1 (polycystin 1, transient receptor potential channel interacting)
- ADGRG6 (adhesion G protein-coupled receptor G6)
- ADGRG7 (adhesion G protein-coupled receptor G7)
- ADGRL4 (adhesion G protein-coupled receptor L4)
- ADGRF4 (adhesion G protein-coupled receptor F4)
- ADGRF5 (adhesion G protein-coupled receptor F5)
- ADGRD1 (adhesion G protein-coupled receptor D1)
- ADGRF1 (adhesion G protein-coupled receptor F1)
- CELSR1 (cadherin EGF LAG seven-pass G-type receptor 1)
